microRNA set: RP11-453E17.1
Species: Homo sapiens
Database: miEAA, NPInter mature

microRNAs (11):
- hsa-miR-106a-3p
- hsa-miR-136-3p
- hsa-miR-219a-5p
- hsa-miR-28-3p
- hsa-miR-3139
- hsa-miR-34a-3p
- hsa-miR-449a
- hsa-miR-449b-3p
- hsa-miR-4782-5p
- hsa-miR-708-3p
- hsa-miR-760
